Organism: Homo sapiens
Source: Harmonizome dataset GO Biological Process Annotations 2015
Set type: biological process

Genes (97):
GOT2 DRD3 IL13 CHRNB2 CRP RARA PAX6 TNFRSF1A TNC MAOB ADIPOQ PTK2B ICAM1 BAD ABAT BDH1 CCL2 CDK1 IL4 OGG1 STAR SLC2A4 CA3 MSTN ATP5MC2
AVP BIRC2 STAT3 SLC6A3 TH ADH7 NTRK1 PTEN RBP4 TACR1 GRIN3A NTRK3 NQO1 SPARC GRIN2B S100A9 ADCYAP1 CCL7 SOD1 AACS TJP1 CD27 CD14 ARSA ACTC1
EGR1 NPPC CASP8 CNR1 PTH GRIN1 GSN ADCYAP1R1 CCND1 TRH VCAM1 SOD2 APOBEC1 CSF2RA MGMT GATA3 GNRH1 EIF4EBP1 TP53INP1 ITPR2 ADH6 CRH APOE GGH HMGCR
STAT5B ADCY7 OXCT1 PRKCE G6PD GRIN2A PRKAA1 FECH UGT1A1 HTR3A RPS6KB1 S100A8 SDF4 TYMS IGF2 BAK1 HTR1B BGLAP CDO1 POLB FYN CYP2E1

Set: response to ethanol
Any process that results in a change in state or activity of a cell or an organism (in terms of movement, secretion, enzyme production, gene expression, etc.) as a result of an ethanol stimulus. (Gene Ontology, GO_0045471)
Link: http://amigo.geneontology.org/amigo/term/GO:0045471
